microRNA set: RNA polyadenylation (GO:0043631)
Species: Homo sapiens
Database: miEAA, GO Annotations indirect mature

microRNAs (160):
hsa-let-7a-3p, hsa-let-7b-3p, hsa-let-7b-5p, hsa-let-7e-5p, hsa-let-7f-1-3p, hsa-let-7f-2-3p, hsa-miR-1185-1-3p, hsa-miR-1185-2-3p, hsa-miR-1273h-5p, hsa-miR-1294, hsa-miR-1304-3p, hsa-miR-1307-3p, hsa-miR-130a-3p, hsa-miR-130b-3p, hsa-miR-136-5p, hsa-miR-139-5p, hsa-miR-1468-3p, hsa-miR-148a-3p, hsa-miR-148b-3p, hsa-miR-149-3p, hsa-miR-152-3p, hsa-miR-153-5p, hsa-miR-155-5p, hsa-miR-16-5p, hsa-miR-1827,
hsa-miR-1910-3p, hsa-miR-1915-3p, hsa-miR-19a-3p, hsa-miR-19b-3p, hsa-miR-203b-3p, hsa-miR-2116-3p, hsa-miR-2277-3p, hsa-miR-24-3p, hsa-miR-300, hsa-miR-301a-3p, hsa-miR-301b-3p, hsa-miR-3065-5p, hsa-miR-30b-3p, hsa-miR-31-3p, hsa-miR-31-5p, hsa-miR-3123, hsa-miR-3135b, hsa-miR-3155a, hsa-miR-3155b, hsa-miR-3190-5p, hsa-miR-320a-3p, hsa-miR-33a-5p, hsa-miR-33b-5p, hsa-miR-3612, hsa-miR-3652,
hsa-miR-3658, hsa-miR-3660, hsa-miR-3666, hsa-miR-3672, hsa-miR-3689a-3p, hsa-miR-3689b-3p, hsa-miR-3689c, hsa-miR-3689d, hsa-miR-370-3p, hsa-miR-374b-5p, hsa-miR-375-3p, hsa-miR-381-3p, hsa-miR-383-3p, hsa-miR-3926, hsa-miR-4252, hsa-miR-4284, hsa-miR-4295, hsa-miR-4327, hsa-miR-4423-5p, hsa-miR-4430, hsa-miR-4433a-3p, hsa-miR-4446-5p, hsa-miR-4453, hsa-miR-4526, hsa-miR-4538,
hsa-miR-454-3p, hsa-miR-455-3p, hsa-miR-4638-5p, hsa-miR-4649-3p, hsa-miR-4662a-5p, hsa-miR-4666a-3p, hsa-miR-4680-5p, hsa-miR-4695-5p, hsa-miR-4698, hsa-miR-4711-5p, hsa-miR-4726-3p, hsa-miR-4728-5p, hsa-miR-4755-5p, hsa-miR-4768-3p, hsa-miR-4772-3p, hsa-miR-4781-3p, hsa-miR-4786-5p, hsa-miR-4789-5p, hsa-miR-484, hsa-miR-5006-3p, hsa-miR-5008-3p, hsa-miR-503-5p, hsa-miR-520d-5p, hsa-miR-524-5p, hsa-miR-548aj-5p,
hsa-miR-548aw, hsa-miR-548e-5p, hsa-miR-548f-5p, hsa-miR-548g-5p, hsa-miR-548s, hsa-miR-548x-5p, hsa-miR-549a-3p, hsa-miR-561-3p, hsa-miR-5680, hsa-miR-5694, hsa-miR-5700, hsa-miR-586, hsa-miR-590-3p, hsa-miR-6134, hsa-miR-615-3p, hsa-miR-6499-3p, hsa-miR-650, hsa-miR-6501-5p, hsa-miR-6511a-5p, hsa-miR-6516-5p, hsa-miR-652-3p, hsa-miR-653-3p, hsa-miR-653-5p, hsa-miR-665, hsa-miR-6722-5p,
hsa-miR-6737-3p, hsa-miR-6741-3p, hsa-miR-6764-5p, hsa-miR-6779-5p, hsa-miR-6780a-5p, hsa-miR-6785-5p, hsa-miR-6799-5p, hsa-miR-6807-5p, hsa-miR-6838-3p, hsa-miR-6840-3p, hsa-miR-6849-3p, hsa-miR-6851-5p, hsa-miR-6864-3p, hsa-miR-6871-5p, hsa-miR-6883-3p, hsa-miR-6883-5p, hsa-miR-6890-3p, hsa-miR-6893-3p, hsa-miR-7-1-3p, hsa-miR-7-2-3p, hsa-miR-7106-3p, hsa-miR-7106-5p, hsa-miR-7112-3p, hsa-miR-7157-3p, hsa-miR-7158-3p,
hsa-miR-744-3p, hsa-miR-769-5p, hsa-miR-7844-5p, hsa-miR-7854-3p, hsa-miR-7977, hsa-miR-8485, hsa-miR-877-5p, hsa-miR-885-5p, hsa-miR-93-5p, hsa-miR-98-3p
